Organism: Sus scrofa
Source: Gene Ontology annotations
Aspect: biological process
Evidence codes: IBA biological aspect of ancestor

Genes annotated directly: involved in, IBA (5):
AP3D1 SYNGR1 SYNGR2 SYNGR3 SYNGR4

Further genes annotated to more specific terms (6):
PRRT2 SNAP23 SNAP25 SNAP29 STX11 STX2

GO term: synaptic vesicle membrane organization
A process that is carried out at the cellular level which results in the assembly, arrangement of constituent parts, or disassembly of the membrane surrounding a synaptic vesicle.
Identifier: GO:0048499
Synonyms: synaptic vesicle membrane organisation
Parent terms: is a membrane organization; part of endomembrane system organization
Child terms with annotated genes: synaptic vesicle fusion to presynaptic active zone membrane (6)
